# TG(18:1(11Z)/18:3(6Z,9Z,12Z)/18:3(6Z,9Z,12Z))

Organism: Homo sapiens
Source: Harmonizome dataset HMDB Metabolites of Enzymes
Set type: metabolite
Association: protein-metabolite associations by manual literature curation
Measurement: association by literature curation

Genes (34):
- APOA1 (apolipoprotein A1)
- APOA4 (apolipoprotein A4)
- APOA5 (apolipoprotein A5)
- APOB (apolipoprotein B)
- APOC3 (apolipoprotein C3)
- APOE (apolipoprotein E)
- CD36 (CD36 molecule (CD36 blood group))
- CEL (carboxyl ester lipase)
- CES1 (carboxylesterase 1)
- CETP (cholesteryl ester transfer protein)
- CPT1A (carnitine palmitoyltransferase 1A)
- CPT1B (carnitine palmitoyltransferase 1B)
- CPT2 (carnitine palmitoyltransferase 2)
- DGAT1 (diacylglycerol O-acyltransferase 1)
- DGAT2 (diacylglycerol O-acyltransferase 2)
- LIPA (lipase A, lysosomal acid type)
- LIPC (lipase C, hepatic type)
- LIPE (lipase E, hormone sensitive type)
- LIPF (lipase F, gastric type)
- LIPG (lipase G, endothelial type)
- LPL (lipoprotein lipase)
- MGLL (monoglyceride lipase)
- MOGAT1 (monoacylglycerol O-acyltransferase 1)
- MOGAT2 (monoacylglycerol O-acyltransferase 2)
- MOGAT3 (monoacylglycerol O-acyltransferase 3)
- MTTP (microsomal triglyceride transfer protein)
- P4HB (prolyl 4-hydroxylase subunit beta)
- PLB1 (phospholipase B1)
- PNLIP (pancreatic lipase)
- PNLIPRP1 (pancreatic lipase related protein 1)
- PNLIPRP2 (pancreatic lipase related protein 2 (gene/pseudogene))
- PNPLA3 (patatin like domain 3, 1-acylglycerol-3-phosphate O-acyltransferase)
- PNPLA4 (patatin like domain 4, phospholipase and triacylglycerol lipase)
- SLC27A1 (solute carrier family 27 member 1)

Link: http://www.hmdb.ca/metabolites/HMDB49415
